microRNA set: GO0006475 internal protein amino acid acetylation
Species: Mus musculus
Database: miEAA, miRWalk GO mature

microRNAs (2):
- mmu-miR-23b-3p
- mmu-miR-743a-3p
